Organism: Mus musculus
Source: Gene Ontology annotations
Aspect: molecular function
Evidence codes: IEA electronic annotation; IPI physical interaction; ISO sequence orthology

Genes annotated directly (3):
- Pdcd6ip (programmed cell death 6 interacting protein): enables, ISO
- Phb1 (prohibitin 1): enables, IEA; ISO
- Bicd1 (BICD cargo adaptor 1): enables, IPI with UniProtKB:P25116 PMID:20164183; ISO

GO term: proteinase activated receptor binding
Binding to a proteinase activated receptor.
Identifier: GO:0031871
Parent terms: is a G protein-coupled receptor binding
